Organism: Danio rerio
Source: Gene Ontology annotations
Aspect: biological process
Evidence codes: IBA biological aspect of ancestor; IEA electronic annotation

Genes annotated directly (2):
- zgc:153031 (zgc:153031): involved in, IBA
- mtrr (5-methyltetrahydrofolate-homocysteine methyltransferase reductase): involved in, IEA

GO term: folic acid metabolic process
The chemical reactions and pathways involving folic acid, pteroylglutamic acid. Folic acid is widely distributed as a member of the vitamin B complex and is essential for the synthesis of purine and pyrimidines.
Identifier: GO:0046655
Synonyms: folate metabolic process; folate metabolism; folic acid metabolism; vitamin B9 metabolic process; vitamin B9 metabolism; vitamin M metabolic process
Parent terms: is a folic acid-containing compound metabolic process; is a dicarboxylic acid metabolic process
